Organism: Homo sapiens
Source: Enrichr library Rummagene kinases
Set type: gene sets mined from supplementary tables of open-access papers
Resource: https://rummagene.com/

Genes (13):
VEGFA, MAPK1, SPP1, ICAM1, BCL2L13, MAPK8, HMOX1, TNF, MMP3, JUN, PTGS2, SERPINE1, ERBB2

Set: PMC8444605-13020 2021 503 MOESM5 ESM.xls-Sheet2-AKT1 AKT1
Study: PMC8444605
